GO term: subapical complex
Species: Drosophila melanogaster
Database: Gene Ontology annotations
Description: The most apical region of the lateral plasma membrane of an invertebrate epithelial cell. The subapical complex lies above the zonula adherens and the septate junction, and is comparable to the position of the tight junction of vertebrate cells.
Identifier: GO:0035003
Parent terms: is a plasma membrane protein complex; part of apical junction complex
Aspect: cellular component
Evidence codes: IDA direct assay; IPI physical interaction; TAS traceable author statement

Genes annotated directly (11):
- aPKC (atypical protein kinase C): part of, TAS PMID:12500938; TAS PMID:14644201
- Cad86C (Cadherin 86C): part of, IDA PMID:18539010
- crb (crumbs): part of, TAS PMID:12500938
- lft (lowfat): part of, IDA PMID:19710173
- Moe (Moesin): part of, TAS PMID:12500938
- par-6 (par-6): part of, IDA PMID:11146625; TAS PMID:12500938; TAS PMID:14644201
- Patj (patj): part of, TAS PMID:12500938; IDA PMID:23128243
- sdt (stardust): part of, TAS PMID:12500938; IPI with Patj PMID:20861315
- Sec5 (Secretory 5): part of, IDA PMID:20630948
- veli (veli): part of, IDA PMID:15039455; IDA PMID:18177979
- Zyx (Zyxin): part of, IDA PMID:21666802
